Transcription factor: NFIC (nuclear factor I C)
Species: Homo sapiens
Database: ChEA3 tissue library, retina
Content: genes co-expressed with the factor in samples of this tissue

Co-expressed genes (299):
ZNF865, MAP7D1, SCAF1, PNPO, RAB11FIP5, CHP1, EPN1, PPP1R9B, GATAD2A, NKX3-1, MED15, PRR12, PLBD2, CBX6, SIPA1L3, PDLIM1, RAB8A, ARHGDIA, IQGAP1, MYADM, BCL9L, BAG3, GNG12, ZNF703, MBOAT7,
TLN1, TICAM1, CSK, PARP4, ABHD12, WDR1, FURIN, MYH9, DOCK5, GNA11, ACTN1, MYO1C, SETD1B, SETD1A, ZYX, ATL3, RIN3, RAVER1, LAMP1, TRIM8, PPARD, SH3RF2, HCFC1, CANT1, MGRN1,
ACTN4, NACC2, CAPN2, EIF4G1, RRAS, ELF4, EHD2, ARHGAP23, REXO1, PRMT2IP, SELPLG, LATS2, AC234582.1, TMEM248, RHOA, LUZP1, FHL3, PPP1R13L, CAPZB, LRP10, CDC42EP1, CDR2L, DDA1, ZNF628, PABPC1,
MYPOP, FAM120A, DPP9, RNF126, RRBP1, CHERP, PHACTR2, LRRC8A, BNC2, PML, MAPKAPK2, PXN, GAS2L1, ZDHHC7, PIP4K2A, BRD4, ANXA11, KHSRP, FOSL2, FAM114A1, CGB7, SIRPA, SLC16A13, CAMTA2, LGALS2,
SEC61A1, PLEC, SSH1, NF2, ZNF575, PALM2AKAP2, PIEZO1, HSPB1, MYL12B, TMEM217, FLII, ADAM9, BCL3, WIZ, PALLD, CALU, CATSPER1, STK11, FLNA, SLC25A43, COTL1, RNF26, STX11, EXT1, ADAT3,
DAG1, PAPSS2, AP2A1, AP3D1, SH2D4A, NCLN, UPF1, HDLBP, AC093616.4, ARAP2, PDGFC, CD99, AHDC1, FNDC3B, SEC24D, RELA, KRT80, FLNC, MLXIP, PCYT1A, GLTP, ACO1, SYDE1, ELK3, TMBIM1,
SEC16A, LASP1, LRP1, RAB5C, NDST1, TAGLN2, GALNT2, UBALD1, ENTREP3, PPP6R1, CCDC9B, ASAP1, RSU1, AXL, LARP4B, STEAP3, SUSD5, EDEM1, ZMAT3, TFE3, ADRA1B, KIF1C, CREB3L2, SLC25A1P5, RP13-128O4.3,
ULBP3, PDXK, ZBTB7A, SORBS3, RAPH1, C11orf24, CNN2, SH3GL1, CLDN9, TP53, MSN, CAST, MAP7D3, GUCD1, EMP3, BAX, ARHGEF10, C6orf132, DLC1, MAP2K7, CTTN, MICALL1, QSOX1, TAX1BP3, VCL,
ITGB5, NPLOC4, NACC1, MAP2K3, HS3ST3A1, ARPC2, EHD4, SWAP70, VASP, PACS1, NR2F2, RHBDF1, ADAM12, UBE2J2, SGMS2, CLCF1, INPP4B, HIC1, G6PD, RAI14, ZC3H4, RUNX1, PNPLA2, KCNJ5-AS1, NHSL3,
TUBG1, ZBTB38, SHKBP1, GNB2, GLIS3, LETM1, ATG9A, ANKRD11, TGOLN2, TBXA2R, LRRFIP1, C19orf47, SMTN, PSMD2, SNAP29, DDAH1, RNPEPL1, ITGB1, IL17RA, TOR4A, MAN2B2, EHD1, SZRD1, CHST3, IL15RA,
TGFB1I1, ACTB, PGM5P4, TRAM2, DAP, CAPNS1, MAP1S, UACA, UHMK1, RB1, CSF1, SKI, ILK, ZC3HAV1, C1QTNF9B, LAMC1, MGAT4B, PKP2, IRAK1, SLC38A12, CASKIN2, WWC3, PCNX3, CAPN1, RFX1,
RNPEP, APOBEC3F, NEXN, NID1, TRIM5, CRIM1, MRTFA, AGRN, LRRC59, DCBLD2, TMEM259, PLEKHM2, LGALS1, LRRC8E, SSR3, RASSF3, SAMD4B, ANKRD52, MYL12A, CCN1, JUND, GPC1, RHOJ, ANO10
